GO term: negative regulation of regulatory ncRNA-mediated heterochromatin formation
Species: Drosophila melanogaster
Database: Gene Ontology annotations
Description: Any process that decreases the frequency, rate or extent of non-coding RNA-mediated heterochromatin formation.
Identifier: GO:0060906
Synonyms: negative regulation of ncRNA-mediated heterochromatin formation; negative regulation of RNAi-mediated heterochromatin assembly
Parent terms: is a regulation of regulatory ncRNA-mediated heterochromatin formation; is a negative regulation of heterochromatin formation; is a negative regulation of gene silencing by regulatory ncRNA
Regulates: negatively regulates regulatory ncRNA-mediated heterochromatin formation
Aspect: biological process
Evidence codes: IBA biological aspect of ancestor

Genes annotated directly (1):
- Snp (Snipper): involved in, IBA
